# GO0001782 b cell homeostasis

Organism: Mus musculus
Source: miEAA, miRWalk GO mature

microRNAs (31):
- mmu-let-7b-5p
- mmu-miR-106b-5p
- mmu-miR-10a-5p
- mmu-miR-124-3p
- mmu-miR-125b-5p
- mmu-miR-149-5p
- mmu-miR-15a-5p
- mmu-miR-16-5p
- mmu-miR-17-5p
- mmu-miR-181a-1-3p
- mmu-miR-181a-5p
- mmu-miR-181b-5p
- mmu-miR-195a-5p
- mmu-miR-210-3p
- mmu-miR-21a-5p
- mmu-miR-221-3p
- mmu-miR-223-3p
- mmu-miR-24-3p
- mmu-miR-26a-5p
- mmu-miR-27b-3p
- mmu-miR-29b-3p
- mmu-miR-30e-5p
- mmu-miR-340-5p
- mmu-miR-34a-5p
- mmu-miR-34c-5p
- mmu-miR-375-3p
- mmu-miR-449a-5p
- mmu-miR-497a-5p
- mmu-miR-503-5p
- mmu-miR-541-5p
- mmu-miR-9-5p
